sensillum accessory cell morphology variant
Caenorhabditis elegans, WormBase phenotype annotations

Animals exhibit variations in the quantity, structure or organization of any component of the sensillum channel including the sheath and or socket cells, their junctions with each other, channel neurons or surrounding epithelia compared to control.

Identifier: WBPhenotype:0001528
Parent terms: is a sensillum morphology variant
Child terms with annotated genes: neuronal sheath cell morphology variant (6)

Genes whose perturbation gives this phenotype (3):
- vab-3 (Paired box protein 6 homolog): (allele) WBPaper00000214
- che-14 (SSD domain-containing protein): (allele) WBPaper00000932
- daf-6 (SSD domain-containing protein): (allele) WBPaper00000932

Further genes annotated to more specific terms (5):
- che-2 (WD_REPEATS_REGION domain-containing protein)
- che-3 (Cytoplasmic dynein 2 heavy chain 1)
- dig-1 (Mesocentin)
- K07E12.10
- mec-1 (BPTI/Kunitz inhibitor domain-containing protein;CRE-MEC-1 protein;Papilin)
